# POU3F1 (POU class 3 homeobox 1)

Organism: Homo sapiens
Source: ChEA3 tissue library, osteoblast
Content: genes co-expressed with the factor in samples of this tissue

Co-expressed genes (300):
PPP3R2, NPY1R, TNFRSF18, CCDC88C, TTC24, POM121L8P, SLAIN1, ALOX5AP, TFAP2B, SFRP2, C19orf33, KRT8, ST6GAL2, COL4A6, SFT2D3, CTD-3051L14.13, TACSTD2, MED15P8, FOXB2, NF1P8, RP11-366M4.17, SAP18P2, CABP7, CDX1, CACNA1H,
KRT18P3, GP1BB, LAMP3, ATF4, DNAJB1, RPS2P7, RP11-347C12.8, PHC2, RP11-578F21.10, DCLRE1CP1, VANGL2, RP11-419C19.1, TRIM9, YBX3P1, GATA3, DNM3, RCC2, BMS1P9, TBX1, E2F6P4, BNIP3P9, CTD-2544L4.1, RP11-710M11.1, F2RL2, STK10,
SH2D1A, HERC2P11, LRRC47, HSD3BP4, RASA4CP, AC073310.4, SH2B2, DLX1, CDC27P2, AC104131.1, CACNA2D4, RP11-288C17.1, OR5B12, OR51E1, MATN3, CTD-2195M15.1, MTATP6P19, PCDHA6, FAR2P4, GLRA4, RP11-190G13.4, SNX18P4, SHH, PCDHA14, GPR25,
TFEB, AFAP1L2, SSU72P6, ZCCHC3, ITGB4, BRD2, CLSTN2, TLL1, DCAF8L2, MMRN1, FOXJ1, PLEKHG4B, AC017104.4, EXOC3L2, AC003002.4, RP11-754I20.3, BCAR1, DND1, BRSK2, RP3-477O4.5, SPINK5, TPSG1, RP3-497J21.1, CTRB2, RP4-800M22.4,
GADD45G, C1orf87, VWA5B2, CABLES1, RPRML, PCDHA5, CHAT, IGF2BP3, CALY, ZNF653, PLAGL2, ZNF282, RP11-250H24.6, SH2D3C, RP11-402J6.3, SINHCAFP1, PCDHA3, IGF2BP1, NKX6-2, NECTIN2, DEDD2, ZSWIM4, RTN4RL2, ACHE, SMOX,
SLC7A4, NDST3, PCDHA8, ICOSLG, MDFI, BCL2L10, FBLL1, RP11-220D10.1, WDR33, TM6SF1, PGBD4P8, CALCR, CT47A12, RP5-862P8.2, TLR9, MC4R, TNFRSF6B, ZFP42, EN2, SOX18, SLC6A15, IFITM5, HSPA7, ZNF689, NRARP,
WSCD1, B4GALNT4, FZD9, TMEM108, VPS37B, CRIPTOP2, HSPA1A, AC016831.5, AK4P6, OR4P1P, RP11-1094M14.1, RP11-266I3.8, RP11-3J11.1, RP11-497J7.1, RP11-640A1.4, RPL39P33, HSPA6, BRIX1P1, KRTAP4-2, PSKH2, RP11-21G20.4, ABC12-47964100C23.1, KRTAP9-12P, HSPA1B, OPN1MW2,
GPAA1P2, GPR84, TNFSF11, AC002075.3, RPS3AP15, TMEM88, DYSF, ZCCHC18, RP11-410C4.1, LIMD2, RP11-1223D19.5, CTD-2515C13.1, MMP23A, NDUFAF4P2, RBM4, FBN2, CLUHP4, ITM2C, RP11-349G13.2, POTEF, SUMO2P6, COL4A5, SRMS, DNAJB6, AC007312.3,
DUTP5, IL1RN, RASL10A, GNA12, KCNF1, MESTP4, COL6A5, COL9A2, SEPTIN7P3, CFHR2, KRT8P23, PRR18, CCL20, CXCL8, AC009313.2, BAP1, SLC18A3, H2BC20P, INPP5F, RP11-395L14.13, SLC26A9, ATXN7L3, FXR2, HSP90AB1, C2CD4C,
FOXO3B, ATF3, CYTH1, RNF40, RP5-1056L3.3, AC055876.1, TMEM63C, MED26, RAB11FIP1, SHB, PRKCQ, RP11-513D4.3, CDC34, RP11-1167A19.6, BRPF1, THBD, GCNT2P1, B3GNT5, PCDHA12, CXCR4, SLC4A11, FOXP4, SPINDOC, MEGF10, RP11-1053O12.1,
IL31RA, FGFR3P1, FAM171A2, PIK3R6, NOL4L, UBC, CH507-9B2.1, RP11-106M7.4, MRPL42P2, GPR63, METTL24, TTYH3, LIN28B, CASKIN2, BAG3, TRIM71, RAB1C, RASSF4, TSPAN9, ARHGAP4, RPL29P33, MAML1, CSNK1D, BMP2, NELFA,
SCAND3, DDX51, SDK1, MIA, MTCO1P55, PNMT, DDX11L16, CEACAMP1, ALOX15, PRB4, SLC10A4, GLIS1, SYT16, AC114814.2, KRTAP13-2, TPSP2, RPL7P53, NSMCE3, RGS17, ARC, NAMPT, MCRIP2P1, AIRE, RP11-160C18.4, TCAP
